ATPase H+/K+ transporting
Homo sapiens, HGNC gene groups

Identifier: HGNC group 1211
Parent terms: subgroup of P-type ATPases

Members (3):
- ATP12A (ATPase H+/K+ transporting non-gastric alpha2 subunit)
- ATP4A (ATPase H+/K+ transporting subunit alpha)
- ATP4B (ATPase H+/K+ transporting subunit beta)
